Beta-N-acetylhexosaminidase (OGA)
Therapeutic Target Database, clinical trial target

Gene: MGEA5
Synonyms: OGA; Nuclear cytoplasmic OGlcNAcase and acetyltransferase; Meningiomaexpressed antigen 5; MGEA5; Histone acetyltransferase; Bifunctional protein NCOAT
Class: Glycosylase
EC number: EC 3.2.1.169
Function: Isoform 3: Cleaves GlcNAc but not GalNAc from O- glycosylated proteins. Can use p-nitrophenyl-beta-GlcNAc as substrate but not p-nitrophenyl-beta-GalNAc or p-nitrophenyl- alpha-GlcNAc (in vitro), but has about six times lower specific activity than isoform1. {ECO:0000269|PubMed:20673219}.

Drugs by highest clinical status
Phase 2: LY3372689
Phase 1: MK 8719 (inhibitor); BIIB113; MK-8719; ASN51
